Organism: Homo sapiens
Source: Enrichr library GO Biological Process 2026
Set type: genes annotated to a Gene Ontology biological process
Resource: http://www.geneontology.org/

Genes (125):
ABCA2 ADAM8 ADAM9 ADRA2A AMER1 APC APOE APP ASB11 ASB5 ASB9 ATG7 ATP5IF1 ATXN3 AXIN1 BAG2 BARD1 BCAP31 C4BPA C4BPB CAV3 CCDC22 CD81 CDK1 CDK5RAP3
CDKN1B CLU CREBRF CSNK2A1 CSNK2A3 CTSC CUL4A DAB2IP DACT1 DAOA DCAF1 DDB1 DDRGK1 DTL ECSCR EGLN2 EZR FAF1 FBXW7 FMR1 FOXO1 FURIN GPC3 GSK3A GSK3B
HERPUD1 HSP90AA1 IDE IFNG IKBKG IL1B KCNE2 L3MBTL3 LAPTM5 MSN MTOR NDUFA13 NEDD4 NEURL3 NFE2L2 NKD1 NRDC NSF NUPR1 OAZ1 OAZ2 OAZ3 OSBPL7 PACSIN3 PCSK9
PLK1 PLK2 PLK3 PPEF1 PPP2R3A PRKN PSMC2 PSMC3 PSMC5 PSMC6 PTEN PTK2 PYHIN1 RAB7A RBX1 RDX RHBDD1 RILP RNF128 RNF139 RNF41 SEC22B SGTA SH3D19 SMURF1
SNF8 SNX33 SNX9 SORL1 STX5 TGFB1I1 TIPARP TMTC3 TNF TNFAIP3 TNFRSF1B TNFSF12 TRAF7 TREM2 TRIM32 UBXN2A UFL1 VCP VGLL4 VIP VPS11 VPS28 VPS35 WNT5A ZNF268

Set: Positive Regulation of Protein Catabolic Process (GO:0045732)
